Organism: Candida albicans SC5314
Source: Gene Ontology annotations
Aspect: cellular component
Evidence codes: IBA biological aspect of ancestor

Genes annotated directly (1):
- MUB1 (Mub1p): part of, IBA

GO term: MUB1-RAD6-UBR2 ubiquitin ligase complex
A ubiquitin ligase complex consisting of MUB1, RAD6 and UBR2 components. It ubiquitinates, and targets for destruction, the RPN4 transcription factor, which upregulates the proteasome genes. The binding of MUB1 may position the RPN4 ubiquitylation site proximal to the Ubiquitin-RAD6 thioester and allow the transfer of Ubiquitin from RAD6 to RPN4. One of its components, MUB1, is a short-lived protein ubiquitinated by the UBR2-RAD6 ubiquitin conjugating enzyme.
Identifier: GO:1990304
Parent terms: is a intracellular protein-containing complex; is a transferase complex
